Organism: Homo sapiens
Source: Gene Ontology annotations
Aspect: biological process
Evidence codes: IBA biological aspect of ancestor; IMP mutant phenotype

Genes annotated directly (1):
- SACK1H (scaffolding CK1 anchoring protein H): involved in, IMP PMID:23902688; IBA

Further genes annotated to more specific terms (46):
- CEP350 (centrosomal protein 350)
- MAPRE1 (microtubule associated protein RP/EB family member 1)
- HOOK3 (hook microtubule tethering protein 3)
- MAPRE3 (microtubule associated protein RP/EB family member 3)
- C2CD3 (C2 domain containing 3 centriole elongation regulator)
- KLHL21 (kelch like family member 21)
- CEP250 (centrosomal protein 250)
- PPP1R9B (protein phosphatase 1 regulatory subunit 9B)
- FILIP1L (filamin A interacting protein 1 like)
- GOLGB1 (golgin B1)
- STIL (STIL centriolar assembly protein)
- BBS4 (Bardet-Biedl syndrome 4)
- SNX10 (sorting nexin 10)
- SPAG5 (sperm associated antigen 5)
- DIAPH1 (diaphanous related formin 1)
- GAS2L2 (growth arrest specific 2 like 2)
- PCM1 (pericentriolar material 1)
- DISC1 (DISC1 scaffold protein)
- NUDCD3 (NudC domain containing 3)
- GAS2L1 (growth arrest specific 2 like 1)
- LRRC45 (leucine rich repeat containing 45)
- SACK1D (scaffolding CK1 anchoring protein D)
- TRIM69 (tripartite motif containing 69)
- HNRNPU (heterogeneous nuclear ribonucleoprotein U)
- USH1C (USH1 protein network component harmonin)
- CSNK1D (casein kinase 1 delta)
- CCDC14 (coiled-coil domain containing 14)
- KIF20B (kinesin family member 20B)
- PIBF1 (progesterone immunomodulatory binding factor 1)
- CEP78 (centrosomal protein 78)
- MID1 (midline 1)
- ANKS4B (ankyrin repeat and sterile alpha motif domain containing 4B)
- CEP192 (centrosomal protein 192)
- CHAMP1 (chromosome alignment maintaining phosphoprotein 1)
- ABL1 (ABL proto-oncogene 1, non-receptor tyrosine kinase)
- CEP131 (centrosomal protein 131)
- MAPRE2 (microtubule associated protein RP/EB family member 2)
- CRIPT (CXXC repeat containing interactor of PDZ3 domain)
- CTTNBP2NL (CTTNBP2 N-terminal like)
- LUZP1 (leucine zipper protein 1)
- CEP83 (centrosomal protein 83)
- FILIP1 (filamin A interacting protein 1)
- STK3 (serine/threonine kinase 3)
- DCTN2 (dynactin subunit 2)
- MID2 (midline 2)
- KIAA0753 (KIAA0753)

GO term: protein localization to cytoskeleton
A process in which a protein is transported to, or maintained in, a location within the cytoskeleton.
Identifier: GO:0044380
Synonyms: protein localisation to cytoskeleton
Parent terms: is a protein localization to organelle
Child terms with annotated genes: chromosome passenger complex localization to spindle midzone (1); protein localization to microtubule cytoskeleton (38); protein localization to actin cytoskeleton (7)
